Gene list: GOMF_CATALYTIC_ACTIVITY_ACTING_ON_A_NUCLEIC_ACID
Species: Mus musculus
Database: MSigDB 2026.2.Mm, GO molecular function
Description: catalytic activity, acting on a nucleic acid
Exact source: GO:0140640

Members (646):
Aars1, Aars2, Aarsd1, Adad1, Adad2, Adar, Adarb1, Adarb2, Adat1, Adat2, Aen, Ago2, Ago3, Ago4, Alkbh1, Alkbh2, Alkbh3, Alkbh4, Alkbh5, Alkbh7, Alkbh8, Ang, Ang2, Ang4, Ang5,
Ang6, Angel1, Angel2, Ankle1, Ankzf1, Anxa1, Apex1, Apex2, Aplf, Aqr, Arid1a, Arid2, Ascc3, Aste1, Atad5, Ate1, Atrx, B3gntl1, Bcdin3d, Bivm, Blm, Bptf, Brip1, Btaf1, Bud23,
Cars1, Cars2, Cdk5rap1, Cdk7, Cdkal1, Cecr2, Chd1, Chd1l, Chd2, Chd3, Chd4, Chd5, Chd6, Chd7, Chd8, Chrna4, Chtf18, Chtf8, Cmtr1, Cmtr2, Cnot1, Cnot2, Cnot6, Cnot6l, Cnot7,
Cnot8, Cpsf3, Crcp, D1Pas1, Dalrd3, Dars1, Dars2, Daxx, Dbr1, Dclre1a, Dclre1b, Dclre1c, Dcp2, Ddx1, Ddx10, Ddx11, Ddx17, Ddx18, Ddx19a, Ddx19b, Ddx20, Ddx21, Ddx23, Ddx24, Ddx25,
Ddx27, Ddx28, Ddx31, Ddx39a, Ddx39b, Ddx3x, Ddx3y, Ddx4, Ddx41, Ddx42, Ddx43, Ddx46, Ddx47, Ddx49, Ddx5, Ddx50, Ddx51, Ddx52, Ddx54, Ddx55, Ddx56, Ddx59, Ddx6, Dffb, Dhx15,
Dhx16, Dhx29, Dhx30, Dhx32, Dhx33, Dhx34, Dhx35, Dhx36, Dhx38, Dhx40, Dhx57, Dhx58, Dhx8, Dhx9, Dicer1, Dimt1, Dis3, Dis3l, Dis3l2, Dkc1, Dmc1, Dna2, Dnase1, Dnase1l1, Dnase1l2,
Dnase1l3, Dnase2a, Dnase2b, Dnmt1, Dnmt3a, Dnmt3b, Dntt, Dqx1, Drosha, Dscc1, Dtd1, Dtd2, Dtwd1, Dtwd2, Dus1l, Dus2, Dus3l, Dus4l, Dxo, Ear1, Ear10, Ear14, Ear2, Ear6, Ears2,
Eif4a1, Eif4a2, Eif4a3, Eif4a3l1, Eif4a3l2, Elac1, Elac2, Elp3, Eme1, Eme2, Emg1, Endog, Endou, Endov, Enpp1, Enpp2, Enpp3, Eprs1, Ercc1, Ercc2, Ercc3, Ercc4, Ercc5, Ercc6, Ercc6l,
Eri1, Eri2, Eri3, Ern1, Ern2, Etf1, Exd2, Exo1, Exo5, Exog, Exosc10, Fan1, Fancm, Fars2, Farsa, Farsb, Fastkd5, Fbh1, Fbl, Fbll1, Fdxacb1, Fen1, Fmr1, Fto, Ftsj1,
Ftsj3, Fxr1, G3bp1, Gars1, Gatb, Gen1, Ggt1, Ggt5, Gtdc1, Gtpbp3, Hars1, Hars2, Helb, Hells, Helq, Helz, Helz2, Henmt1, Hfm1, Hltf, Hmga1, Hmga2, Hnrnpa1, Hpd, Iars1,
Iars2, Ifih1, Ighmbp2, Ino80, Ints11, Isg20, Isg20l2, Jmjd6, Kars1, Khnyn, Lactb2, Lars1, Lars2, Las1l, Lcmt2, Lig1, Lig3, Lig4, Lrrc47, Marf1, Mars1, Mars2, Mau2, Mbd4, Mblac1,
Mcm2, Mcm3, Mcm4, Mcm5, Mcm6, Mcm7, Mcm8, Mcm9, Meiob, Mepce, Mettl1, Mettl14, Mettl15, Mettl16, Mettl2, Mettl3, Mettl4, Mettl5, Mettl6, Mettl8, Mgme1, Mlh1, Mlh3, Morc2a, Morc2b,
Mov10, Mov10l1, Mpg, Mre11a, Mrm1, Mrm2, Mrm3, Mrpl44, Mrpl58, Msh2, Msh3, Msh4, Msh5, Msh6, Mtfmt, Mto1, Mtrex, Mus81, Mutyh, Myd88, Myg1, N4bp1, N4bp2, N6amt1, Nars1,
Nars2, Nat10, Nav2, Neil1, Neil2, Neil3, Nipbl, Nme1, Nme5, Nme7, Nme8, Nob1, Noct, Nop2, Npm2, Nsun2, Nsun3, Nsun4, Nsun5, Nsun6, Nthl1, Nudt12, Nudt16, Nudt16l2, Nynrin,
Ogg1, Osgep, Osgepl1, Pan2, Pan3, Parn, Pars2, Pcif1, Pcna, Pde12, Pds5a, Pds5b, Pgbd5, Pif1, Piwil1, Piwil2, Pld3, Pld4, Pld6, Plscr1, Plscr1l1, Plscr2, Pms1, Pms2, Pnldc1,
Pnpt1, Pola1, Pola2, Polb, Pold1, Pold3, Pold4, Pole, Polg, Polg2, Polh, Poli, Polk, Poll, Polm, Poln, Polq, Polr1a, Polr1b, Polr1c, Polr1d, Polr1h, Polr2a, Polr2b, Polr2c,
Polr2e, Polr2f, Polr2h, Polr2i, Polr2j, Polr2k, Polr2l, Polr3a, Polr3b, Polr3h, Polr3k, Polrmt, Pop1, Pop4, Pop5, Pop7, Ppp1r8, Prim1, Prim2, Primpol, Prorp, Prorsd1, Pstk, Ptbp1, Ptges3,
Ptrh1, Ptrh2, Ptrhd1, Pus1, Pus10, Pus3, Pus7, Pusl1, Qars1, Qrsl1, Qtrt1, Qtrt2, Rad17, Rad50, Rad51, Rad51b, Rad51c, Rad51d, Rad54b, Rad54l, Rad54l2, Rad9a, Rag1, Rars1, Rars2,
Rbbp4, Rbbp8, Rcl1, Recql, Recql4, Recql5, Rev1, Rev3l, Rexo1, Rexo2, Rexo4, Rexo5, Rfc1, Rfc2, Rfc3, Rfc4, Rfc5, Rida, Rigi, Rlig1, Rmrp, Rnase1, Rnase2a, Rnase2b, Rnase4,
Rnase6, Rnaseh1, Rnaseh2a, Rnasek, Rnasel, Rnaset2a, Rnaset2b, Rngtt, Rnmt, Rpp14, Rpp21, Rpp25, Rpp30, Rpp38, Rpp40, Rpph1, Rprl2, Rprl3, Rps3, Rpusd1, Rpusd2, Rpusd4, Rrp8, Rsf1, Rtca,
Rtcb, Rtel1, Ruvbl1, Ruvbl2, Samhd1, Sars1, Sars2, Sepsecs, Setmar, Setx, Skic2, Slfn1, Slfn14, Slfn2, Slfn3, Slfn4, Slfn8, Slfn9, Slu7, Slx1b, Smarca1, Smarca2, Smarca4, Smarca5, Smarcad1,
Smarcal1, Smarcb1, Smarcc1, Smarcc2, Smarcd1, Smarcd2, Smarcd3, Smarce1, Smg6, Smug1, Snd1, Snrnp200, Spo11, Spout1, Srcap, Supv3l1, Swt1, Tarbp1, Tars1, Tars2, Tars3, Tatdn1, Tatdn3, Tdg, Tdp1,
Tdp2, Tdrd12, Tdrd9, Tep1, Terc, Terf1, Terf2, Tert, Tet1, Tet2, Tet3, Tfb1m, Tfb2m, Tgs1, Thg1l, Thumpd2, Thumpd3, Tmt1a, Tmt1a3, Toe1, Top1, Top1mt, Top2a, Top2b, Top3a,
Top3b, Trdmt1, Trex1, Trex2, Trir, Trit1, Trmo, Trmt1, Trmt10a, Trmt10b, Trmt10c, Trmt11, Trmt12, Trmt13, Trmt1l, Trmt2a, Trmt2b, Trmt44, Trmt5, Trmt61a, Trmt9b, Trmu, Trnt1, Trp53, Trpt1,
Trub1, Trub2, Tsen2, Tsen34, Tsnax, Tsr3, Ttf2, Tut1, Tut4, Tut7, Twnk, Tyw1, Tyw3, Tyw5, Uchl3, Ung, Upf1, Usb1, Vars1, Vars2, Wapl, Wars1, Wars2, Wrn, Wrnip1,
Xrcc1, Xrcc2, Xrcc3, Xrcc4, Xrcc5, Xrcc6, Xrn1, Xrn2, Yars1, Yars2, Ybey, Ythdc2, Zbtb8os, Zc3h12a, Zc3h12b, Zc3h12c, Zc3h12d, Zcchc4, Zgrf1, Znfx1, Zranb3
